GO term: GDP-L-fucose metabolic process
Species: Bos taurus
Database: Gene Ontology annotations
Description: The chemical reactions and pathways involving GDP-L-fucose, a substance composed of L-fucose in glycosidic linkage with guanosine diphosphate.
Identifier: GO:0046368
Synonyms: GDP-L-fucose metabolism
Parent terms: is a nucleotide-sugar metabolic process
Child terms with annotated genes: GDP-L-fucose biosynthetic process (4)
Aspect: biological process
Evidence codes: IEA electronic annotation; ISS sequence or structural similarity

Genes annotated directly (1):
- FUT8 (fucosyltransferase 8): involved in, IEA; ISS

Further genes annotated to more specific terms (4):
FCSK, FPGT, GFUS, GMDS
